Organism: Homo sapiens
Source: miEAA, miRTarBase mature

microRNAs (12):
hsa-miR-16-5p, hsa-miR-197-5p, hsa-miR-21-5p, hsa-miR-3132, hsa-miR-335-5p, hsa-miR-3622a-5p, hsa-miR-376a-2-5p, hsa-miR-376a-5p, hsa-miR-409-3p, hsa-miR-4423-3p, hsa-miR-5582-5p, hsa-miR-564

microRNA set: MGAT4A
